Organism: Homo sapiens
Source: ChEA3 tissue library, urinary
Content: genes co-expressed with the factor in samples of this tissue

Co-expressed genes (300):
ZNF506, ZBTB8B, ZNF793, ZNF674, FAM221A, C2orf81, AP4S1, ZNF431, GFOD2, RAD51D, OPRD1, TCEANC2, OR7D2, CASP16P, BCAS4, PCDHA9, ZNF273, SAG, GPR82, HINFP, RP11-307A17.2, MPV17L, KCNA7, KIR3DX1, FAM227A,
BCL2L14, ZNF556, ZNF26, MTO1, PAAF1, CFAP107, PXMP4, ZNF765, XPNPEP3, ZNF829, C3orf62, SLC26A8, BEND2, LRTOMT, CRX, TLCD2, SLC19A4P, ADGRD2, FBXO48, ZNF70, TAF8, ZNF549, ZNF347, MORN3, NLRP12,
ZNF774, RP11-586D19.1, CA6, ZNF843, RP11-111M22.2, TMEM236, PTGES3L, C5AR2, P2RX5-TAX1BP3, RNF222, THAP6, ORC4, ZBTB25, RP11-286N22.8, TSLIG3C, CTCFL, PABIR3, FAM9C, ZNF169, CEP43, CTD-2521M24.4, HNRNPA1P54, HAMP, SLC60A2, ATP1A4,
GK5, ZNF8, EFCAB11, PCBD2, ZNF568, TCF23, ZNF490, GOSR1, CEACAM8, WDR31, SLC27A5, ZNF675, IARS2P1, RP11-77H9.1, RDH13, ECT2L, SPP2, ELMOD3, NPFFR1, MLANA, ASB18, ZNF382, FRRS1L, DAND5, CTRC,
ZKSCAN3, RBM22P2, SCAI, DRAXIN, BRDT, ZNF891, RPS6KA5, MPLKIP, IZUMO2, ZBTB8A, ZNF383, ZNF492, MRPS17P1, ARL11, CFAP97D1, RP11-270M14.1, USP8, SLC35A3, RP11-266L9.1, GFI1B, TMEM239, TERB1, SVOP, GRM6, GTF2IRD2,
ZNF20, DNAAF1, TMEM68, OR51E2, AACS, ZNF716, BLOC1S6, FAAP24, ZNF557, SPIRE2, CIBAR1P2, RP11-169L17.3, RP11-570L14.1, PSMG4, HEMK1, MS4A10, TAS2R4, ZNF814, AGO3, AP5S1, HCAR1, SV2C, MTND2P12, FUT2, C1orf167,
RILPL2, ELOCP33, CYP1A2, RP11-809N15.3, SAR1B, RP11-386I23.1, CCDC27, SH2D3A, MAPKAPK5, ZBTB3, RP11-390M11.1, CIMIP5, MYCBPAP, A1BG, ODCP, TBC1D27P, CABP4, ZNF429, CTD-2245F17.3, AL354828.1, CSF2RA, METTL21A, CTD-2206N4.4, CTD-3006G17.2, VMAC,
CHST12, CTB-134H23.3, NOS2P3, PRR23C, COX18, STKLD1, AC111200.2, GABPB2, LRRD1, TRPC5, MOGAT3, ZNF844, ZNF665, ARL17B, PDE12, FCAR, DZANK1, OTUD6A, HERC4, RP11-1016B18.1, TOR1AIP2, ZNF264, ZNF430, CA5A, SPN,
LINC02210, TRAPPC2, RP11-226E21.4, STRC, MTPAP, AC105339.1, IL12RB1, CTD-3105H18.14, RILPL1, NANOGP1, GSDMA, ZC3H12D, TMEM266, ZNF587, SLC36A3, FCRL2, CCDC38, ZNF713, SLC24A4, RP11-44F14.1, KCTD19, RP1-217P22.2, ZNF470, KCNB1, ZNF835,
CLN3, CHST6, C12orf76, DNAL1, DRC8, DHODH, RPS6P20, FLJ42102, CTC-539A10.7, TCEANC, GTF2IP11, MPIG6B, AP006285.1, AP006285.2, HMGB1P8, AC016712.1, CDHR4, GPR157, SLC5A5, PRSS40A, AMD1P4, CYP2B7P, BNIP3P28, HOATZ, PCSK7,
PSPN, CA5B, CNKSR3, ZNF766, KLHL33, ZNF397, NEK5, MTND1P10, PRAM1, RP11-805L22.2, ABHD1, SFT2D2, AF111168.1, IHO1, DNAJC24, DMBT1L1, UQCRHL, SLC52A1, PMCHL1, CATSPER2, TYW5, RBM28, NIBAN3, DNAJC5B, TMEM182,
DNAH2, SLC25A16, VPS53, AGBL2, WDR97, RP11-58E21.1, PIGL, TTC16, LYRM7, RP1-34L19.1, ZNF329, ATP1B4, PLEKHD1, SLC35E3, SLC25A45, LRIG2, PRR27, ZNF99, ZNF788P, XAGE5, TRIM72, SCAND2P, FBXO27, SEPTIN14, MRNIP

Transcription factor: ZNF726 (zinc finger protein 726)
